Gene list: recurrent corneal erosion
Species: Homo sapiens
Database: Harmonizome dataset DISEASES Text-mining Gene-Disease Association Evidence Scores
Set type: disease
Association: gene-disease associations from automated text-mining of biomedical literature
Measurement: association by text-mining

Genes (20):
TGFBI, TENT5D, KRT12, PTK6, PITPNM1, TACSTD2, RNGTT, ITGB4, ITGB1, LAMB2, MMP9, ADAM17, FN1, MMP2, LAP3, ERBB3, TNC, TAC1, TNFRSF1A, AKR1B1
